Organism: Mus musculus
Source: Rat Genome Database disease ontology annotations
Evidence codes: IAGP association of genotype and phenotype; ISO sequence orthology

Genes annotated directly (1):
- Cth (cystathionine gamma lyase): IAGP from MouseDO; ISO from CTD; ISO from OMIM; 1 more

Disease: cystathioninuria
An amino acid metabolic disorder that is characterized by elevated plasma and urinary cystathionine levels that has material basis in autosomal recessive inheritance of homozygous or compound heterozygous mutation in the gene encoding cystathionine gamma-lyase (CTH) on chromosome 1p31.
Identifier: DOID:0090142
Synonyms: cystathionase deficiency; cystathione gamma-lyase deficiency syndrome; gamma-cystathionase deficiency
Parent terms: is a autosomal recessive disease; is a amino acid metabolic disorder; is a hyperhomocysteinemia
